Organism: Bos taurus
Source: Gene Ontology annotations
Aspect: biological process
Evidence codes: IBA biological aspect of ancestor; IEA electronic annotation

Genes annotated directly (4):
- DRD3 (dopamine receptor D3): involved in, IEA
- GNAI1 (G protein subunit alpha i1): involved in, IEA
- DRD2 (dopamine receptor D2): involved in, IEA; IBA
- DRD4 (dopamine receptor D4): involved in, IEA; IBA

GO term: adenylate cyclase-inhibiting dopamine receptor signaling pathway
An adenylate cyclase-inhibiting G protein-coupled receptor signaling pathway initiated by dopamine binding to its receptor, and ending with the regulation of a downstream cellular process.
Identifier: GO:0007195
Synonyms: dopamine receptor, adenylate cyclase inhibiting pathway; dopamine receptor, adenylyl cyclase inhibiting pathway; inhibition of adenylate cyclase activity by dopamine receptor signalling pathway
Parent terms: is a adenylate cyclase-inhibiting G protein-coupled receptor signaling pathway; is a G protein-coupled dopamine receptor signaling pathway
